# RP13-39P12.3

Organism: Homo sapiens
Source: miEAA, NPInter precursor

microRNAs (4):
hsa-mir-148a hsa-mir-148b hsa-mir-29c hsa-mir-6807
